ACTL7B (Homo sapiens): relations recorded in curated interaction databases

ACTL7B interacts with APP (BioGRID) [PMID 21832049]; CASP6 (IntAct) [PMID 32814053]; DVL2 (BioGRID) [PMID 34299191]; HIP1 (IntAct) [PMID 32814053]; LAMP2 (IntAct) [PMID 32814053]; RAN (IntAct) [PMID 32814053].